Papillorenal syndrome
Homo sapiens, Enrichr library Rare Diseases AutoRIF Gene Lists

Set type: genes associated with a disease
Resource: https://amp.pharm.mssm.edu/geneshot/

Genes (13):
- ABO (ABO, alpha 1-3-N-acetylgalactosaminyltransferase and alpha 1-3-galactosyltransferase)
- CHD7 (chromodomain helicase DNA binding protein 7)
- KARS1 (lysyl-tRNA synthetase 1)
- KIF26B (kinesin family member 26B)
- MARCO (macrophage receptor with collagenous structure)
- PAX2 (paired box 2)
- PAX6 (paired box 6)
- PGD (phosphogluconate dehydrogenase)
- REN (renin)
- SALL4 (spalt like transcription factor 4)
- SIX4 (SIX homeobox 4)
- TYR (tyrosinase)
- VIP (vasoactive intestinal peptide)
